Transcription factor: ARID3C (AT-rich interaction domain 3C)
Species: Homo sapiens
Database: ChEA3 tissue library, endocrine glands
Content: genes co-expressed with the factor in samples of this tissue

Co-expressed genes (300):
AC005102.1, POU5F1P2, OR2H1, RHOXF1P2, SYCN, RP11-498M14.2, RP11-451M19.2, TRGV7, FCF1P3, FMO8P, MED28P4, PDCD5P2, USP12PX, RP11-298A10.1, RP11-430C1.2, RPS3AP50, RP11-61F5.1, RP11-218F4.2, RP11-963H1.1, RP11-413E6.11, RP11-224O19.5, CLEC20A, HNRNPA3P11, RP11-578F21.3, RP11-219H23.1,
AC007390.4, RPL12P5, AHCYP3, RP11-453D16.1, RPS3AP42, RPL23AP27, RP11-4M23.7, RP11-484D4.3, RP11-1217F2.1, RPL23P10, RPS27P20, RP11-616L12.4, RPL7P55, RP5-849L7.1, CTC-425K20.1, HSPE1P23, RP3-461P17.6, RP11-136H13.2, RP11-337C18.4, RPL23AP88, HIGD1AP3, RP11-45P15.2, RP11-560I19.2, MTND5P21, PSMC1P6,
RP11-293D9.2, SPCS2P3, RPL30P3, RP11-552E4.2, MTND6P19, TRMT112P6, RPL3P13, HMGN2P41, RP1-212G6.4, SNRPCP6, RPS20P1, RPL36AP53, RP11-321A17.3, KCNMB3P1, IL17B, PRAMEF17, BCRP4, FAM27D1, SNRPGP5, ZAR1L, OSTCP5, RPL10AP5, MTCO3P11, HIGD1AP14, RPLP2P1,
RP1-249H1.3, BCAP31P1, RPL23AP49, AP1B1P1, RP11-478C6.5, CICP18, HMGB1P26, NR1I2, RSL24D1P11, RP11-574M7.2, CLEC18C, STARD6, CTC-432M15.3, RP11-432B6.1, RP11-428L21.2, ZNF72BP, CTD-2299E8.1, RPL21P136, RP11-141C7.3, RAD51AP1P1, RP11-166N6.1, HNRNPCP8, OR1J1, RP11-147I11.1, RPL21P66,
RPS3AP40, RP11-72H11.1, RPL23AP23, HMGB1P18, RP11-386M24.4, RP4-800M22.1, MTND5P14, ELOCP2, GJA6P, AC024937.6, RP11-374M1.10, CTB-47B11.1, TMEM256P2, RP11-568J23.1, RP11-522B15.1, EGLN3P1, RP11-548K12.6, RP11-267M23.6, VN2R10P, RP11-364B14.3, RP3-509I19.6, MEIOSIN, RPS3AP30, RPL32P34, RP13-128O4.3,
TBCAP2, CH17-39B16.1, RPL23AP67, RPSAP33, MEIG1, RPL30P14, LSM3P5, RP11-106J23.1, RP11-182I10.1, RPL26P31, ZBTB8OSP1, MRPL50P4, KLHL1, RPSAP57, RP11-561N12.2, RPSAP55, RP11-480G7.2, RP11-98E6.1, HK2P1, RP11-481A20.10, RPL18P11, RP3-406A7.5, RPL23AP60, RP11-163E9.1, MED28P8,
AL022237.3, RP11-1109M24.13, SLC22A13, AF196972.4, SUPT4H1P1, RP11-483K5.2, RP11-462D18.2, RPS15AP6, MCFD2P1, RP11-18B16.1, RAB11AP1, R3HDM2P2, CTD-2315A10.1, RP11-216N21.1, LYLDT1, RPL15P21, OR7E162P, AC055733.1, AC007383.6, AURKAP1, AC009502.1, AC104634.3, CETN4P, SDR16C6P, RP1-95L4.3,
PGAM1P10, APOC4, AC021876.4, ACTG1P22, DHH, PAGE4, RP11-654E17.2, TUBB3P1, LAPTM4BP1, PRELID1P4, RP11-572F4.1, RP11-689J19.1, RP11-114M5.3, RP11-198M15.1, RP11-384B12.2, RPSAP23, ATP6V1G2-DDX39B, EBLN2, AC005300.5, RPSAP25, RPL23AP16, PAQR9, MSL3B, AC104076.2, VN1R2,
RP11-259P15.4, RPL3P10, TRIM74, ATP6V1G2, GOLGA6L3P, BTF3P7, RP11-335G20.7, RPS3AP33, RP11-537I16.2, RP11-344H11.5, SPATA31E3P, RP4-635A23.4, CTD-2349P21.1, AC007163.1, PTGES3P1, AL137860.1, AC073063.10, RP11-423E7.1, SNRPCP2, AC005838.2, AC016142.1, AC104981.1, AL133335.1, RPL5P7, AC008694.2,
RPL6P30, AP000349.1, AP000349.2, SPACDR, SLC44A3, MTND5P6, MTND5P7, PPIAL4D, EIF4BP5, AC066615.1, NPM1P51, RPS3AP9, UBA52P6, RP4-641G12.3, LOXL3, CTRB1, EIF1P7, TAS2R15P, STPG2, HMGB1P46, FOXR1, POGLUT2, CTD-2290C23.2, FAM86KP, RP11-15E18.5,
YBX1P2, SPINK4, RP1-81D8.4, CTD-2518G19.1, GON7, GHC-210E9.2, RP11-1415C14.4, TCP1P1, OR52T1P, SEC14L1P1, TPRX1, TNNI3, RP11-134F2.7, SPDYE21, KICS2, RP11-497K15.1, AC093698.1, RP11-777F6.3, EEF1E1-BLOC1S5, HSPE1P2, SNX6P1, LECT2, CTD-2587H24.4, SYT2, KCNMB3,
RPS3AP39, C1orf54, AMD1P3, EEF1AKMT1, EIF4A1P9, PTPN20, AC243756.1, EIF3LP3, RP11-472I20.5, PSAT1P1, GPR32, ADGRG7, NOTUM, AC003006.7, TBC1D19, MED30, RPL32P31, RP5-1061H20.3, UBQLN4P1, AC097523.1, CDC27P3, RP11-78H18.2, NPM1P5, PDE6C, OR6R2P
